# prostaglandin metabolic process

Organism: Homo sapiens
Source: Harmonizome dataset GO Biological Process Annotations
Set type: biological process
Association: gene-biological process associations from curated gene annotations
Measurement: association by literature curation

The chemical reactions and pathways involving prostaglandins, any of a group of biologically active metabolites which contain a cyclopentane ring due to the formation of a bond between two carbons of a fatty acid. They have a wide range of biological activities. (Gene Ontology, GO_0006693)

Genes (23):
CYP4F8 PTGES3 EDN1 PTGES2 AKR1C3 PRXL2B PTGIS ACOX1 EDN2 PLA2G4F PTGDS MIF CD74 PDPN HPGDS HPGD PTGR2 PNPLA8 PTGES PTGS2 TNFRSF1A AKR1C2 PTGS1

Link: http://amigo.geneontology.org/amigo/term/GO:0006693
